Organism: Homo sapiens
Source: Enrichr library Jensen TISSUES
Set type: genes or proteins expressed in a tissue or cell type
Resource: http://tissues.jensenlab.org/

Genes (9):
ACP5 C3W5P5 DCSTAMP NFATC1 OSCAR SNX5 TLR9 TNFRSF11A TNFSF11

Gene list: Bone_marrow-derived_macrophage
